GO term: protein insertion into mitochondrial membrane
Species: Macaca mulatta
Database: Gene Ontology annotations
Description: The process that results in the incorporation of a protein into a mitochondrial membrane.
Identifier: GO:0051204
Synonyms: integral mitochondrial membrane protein localization; integral mitochondrial membrane protein positioning; localization of protein in mitochondrial membrane; positioning of protein in mitochondrial membrane; protein insertion into mitochondrion membrane; protein-mitochondrial membrane insertion
Parent terms: is a mitochondrial membrane organization; is a protein insertion into membrane; is a establishment of localization in cell; is a establishment of protein localization to organelle; part of protein localization to mitochondrion
Child terms with annotated genes: protein insertion into mitochondrial inner membrane from matrix (5); protein insertion into mitochondrial outer membrane (8)
Aspect: biological process
Evidence codes: IEA electronic annotation

Genes annotated directly (2):
- MAIP1 (matrix AAA peptidase interacting protein 1): involved in, IEA
- MOAP1 (modulator of apoptosis 1): involved in, IEA

Further genes annotated to more specific terms (12):
- COX18 (cytochrome c oxidase assembly factor COX18)
- OXA1L (OXA1L mitochondrial inner membrane protein)
- MTCH1 (mitochondrial carrier 1)
- TMEM126A (transmembrane protein 126A)
- BCS1L (BCS1 homolog, ubiquinol-cytochrome c reductase complex chaperone)
- MTX2 (metaxin 2)
- MTCH2 (mitochondrial carrier 2)
- LOC717595 (metaxin-1)
- SAMM50 (SAMM50 sorting and assembly machinery component)
- A0A5F8A0I8
- MTX3 (metaxin 3)
- TOMM70 (translocase of outer mitochondrial membrane 70)
